negative regulation of imaginal disc growth
Drosophila melanogaster, Gene Ontology annotations

Any process that stops, prevents, or reduces the frequency, rate or extent of imaginal disc growth.

Identifier: GO:0045571
Synonyms: down regulation of imaginal disc growth; down-regulation of imaginal disc growth; downregulation of imaginal disc growth
Parent terms: is a regulation of imaginal disc growth; is a negative regulation of developmental growth
Regulates: negatively regulates imaginal disc growth
Aspect: biological process
Evidence codes: IGI genetic interaction; IMP mutant phenotype

Genes annotated directly (14):
- ago (archipelago): involved in, IMP PMID:29719260
- Csk (C-terminal Src kinase): involved in, IMP PMID:29719260
- dlg1 (discs large 1): involved in, IMP PMID:29719260
- ex (expanded): involved in, IGI with wts PMID:16341207; IMP PMID:17258190; IMP PMID:21666802
- Fbxl7 (F-box and leucine-rich repeat protein 7): involved in, IMP PMID:25256343
- ft (fat): involved in, IMP PMID:21666802
- l(2)gl (lethal (2) giant larvae): involved in, IMP PMID:29719260
- lig (lingerer): involved in, IGI with yki PMID:26117838
- Pten (Phosphatase and tensin homolog): involved in, IMP PMID:29719260
- scrib (scribble): involved in, IMP PMID:15611336; IMP PMID:29719260
- Syx7 (Syntaxin 7): involved in, IMP PMID:29719260
- Tsc1 (Tsc1): involved in, IMP PMID:29719260
- TSG101 (Tumor susceptibility gene 101): involved in, IMP PMID:16256744; IMP PMID:29719260
- wts (warts): involved in, IMP PMID:28528906; IMP PMID:29719260
